Organism: Homo sapiens
Source: miEAA, miRTarBase mature

microRNAs (58):
- hsa-miR-100-5p
- hsa-miR-122-5p
- hsa-miR-1267
- hsa-miR-129-5p
- hsa-miR-132-3p
- hsa-miR-1343-3p
- hsa-miR-143-5p
- hsa-miR-205-3p
- hsa-miR-212-3p
- hsa-miR-216a-5p
- hsa-miR-23a-5p
- hsa-miR-23b-5p
- hsa-miR-3135b
- hsa-miR-3194-3p
- hsa-miR-3199
- hsa-miR-3652
- hsa-miR-365a-5p
- hsa-miR-365b-5p
- hsa-miR-367-5p
- hsa-miR-3672
- hsa-miR-431-5p
- hsa-miR-4315
- hsa-miR-4423-5p
- hsa-miR-4430
- hsa-miR-4438
- hsa-miR-4524a-3p
- hsa-miR-4695-3p
- hsa-miR-4742-3p
- hsa-miR-4772-3p
- hsa-miR-4790-5p
- hsa-miR-498-5p
- hsa-miR-5001-3p
- hsa-miR-5007-5p
- hsa-miR-504-3p
- hsa-miR-5691
- hsa-miR-5693
- hsa-miR-5698
- hsa-miR-603
- hsa-miR-6499-3p
- hsa-miR-6501-5p
- hsa-miR-660-3p
- hsa-miR-6736-3p
- hsa-miR-6742-3p
- hsa-miR-6778-3p
- hsa-miR-6783-3p
- hsa-miR-6787-3p
- hsa-miR-6791-3p
- hsa-miR-6805-3p
- hsa-miR-6829-3p
- hsa-miR-6836-3p
- hsa-miR-6852-5p
- hsa-miR-6864-3p
- hsa-miR-7151-3p
- hsa-miR-744-3p
- hsa-miR-8052
- hsa-miR-8055
- hsa-miR-8485
- hsa-miR-891a-3p

microRNA set: MTO1
